# positive regulation of NK T cell activation

Organism: Xenopus tropicalis
Source: Gene Ontology annotations
Aspect: biological process
Evidence codes: IEA electronic annotation

Any process that activates or increases the frequency, rate or extent of natural killer T cell activation.

Genes annotated directly (1):
- hsph1 (heat shock protein family H (Hsp110) member 1): acts upstream of or within, IEA

Identifier: GO:0051135
Synonyms: positive regulation of natural killer T cell activation; positive regulation of natural T cell activation; positive regulation of NK T lymphocyte activation; positive regulation of NK T-cell activation; positive regulation of NK T-lymphocyte activation; positive regulation of NKT cell activation
Parent terms: is a positive regulation of alpha-beta T cell activation; is a regulation of NK T cell activation
Regulates: positively regulates NK T cell activation
